# KMRC-1

Organism: Homo sapiens
Source: Enrichr library DepMap WG CRISPR Screens Broad CellLines 2019
Set type: genes whose CRISPR knockout reduces the fitness of a cancer cell line
Resource: https://depmap.org/

Genes (404):
HNF1B, NUP42, NFE2L1, CCNF, NAA40, TIAL1, NPIPB6, DLST, ELOF1, RHPN1, RRAGA, ACTR5, LYRM2, H1-4, SRRD, GON4L, REXO2, POLE3, NCOA4, KRTAP2-4, PARD6B, H2BC21, C17orf75, PARN, NPIPA5,
PMM2, UGCG, BRAT1, LRP4, PI4KB, ZFR, CHAMP1, EXO1, VPS72, SEC23IP, NFKB2, SLX9, FANCM, PPM1D, LTB4R2, CTDNEP1, OVGP1, LEO1, OVCA2, UGP2, FANCF, MEX3A, PTPN1, MTCH2, WHAMM,
SYNCRIP, SPG21, DNAJC13, KNTC1, YTHDF2, CERS2, TDP2, SLC2A1, RFPL4A, EED, CIMIP2A, ADSS2, STT3B, DPH1, WARS2, FETUB, MMP25, CERT1, SERF2, COX11, LRWD1, PIGH, MGAT1, PALM, PAPOLA,
EMC2, STK11, SUDS3, GATAD2A, BLTP2, PXN, ITGAV, EXOC2, CENPP, NOA1, TSC22D2, DSCC1, LARP1, ASF1A, TRMT61A, TEKT4, KLF16, B4GALT5, CTC1, LIG3, CEP55, EXT2, GOLGA8N, GGT1, CRK,
ZNF24, DPM1, ALG12, FDX1, PLGLB2, GPAT2, VCL, GEMIN2, KAT7, SLC4A5, PDZK1IP1, PCGF2, ARID4B, SPDYE1, ZNF133, H2BC18, DIDO1, PPIP5K2, GPR137C, KDSR, THUMPD1, IPPK, VPS37C, COA6, MECR,
GOLGA6L10, ALG8, NEMF, TM2D2, HERC2, RIF1, KIF18B, PHOSPHO1, CEP97, TOMM70, ELP4, INO80D, SYT2, DARS2, RBM34, CAD, PDS5B, NPIPB5, TRIT1, CYB5B, GPHRA, VPS4A, RHEB, SLC25A37, TM9SF3,
CIP2A, UMPS, MIB1, APC, BRIP1, RMND5A, COQ7, GNB2, ZEB2, CAMLG, CHCHD3, NUFIP1, RPUSD3, UBE2C, COG7, NGLY1, POLG, SPTLC2, PKD1, SERINC4, CCND3, ELMO2, RPL13A, DEXI, TM2D3,
SMARCA5, KMT2D, MPND, XRCC4, PNISR, PKN2, COG6, BCAN, FOXK1, MTERF4, MEAF6, H2BC3, PRPF39, ANKRD17, CHTF18, CITED2, ADNP, RNASEH2A, POTEH, PDCL, PAX8, DDI2, UBE3D, EIF3J, FZR1,
RPIA, BRD2, LIN52, GCSH, IPO5, SSB, MON2, GTF3C3, UQCC1, TRMT6, TMEM82, ELOVL1, GPI, C19orf25, TPM4, ACTR3, BCL10, POC1A, USP1, CDH2, ATP5F1A, ERCC4, EAPP, RANBP3, KIF2C,
RHOA, MRPS2, NSUN4, FANCG, MINDY2, TMEM127, ATIC, TRIM46, CARS2, SETD5, RPUSD4, ARF1, AP1G2, CENPO, EIF2AK4, ARMH3, MKLN1, RFK, PRDX1, PPCDC, ZNF629, TTYH2, SPTSSA, HSD3B1, CARD10,
TIGD1, ARL4C, ASH2L, TMX1, WBP4, PDS5A, BOLA2, SETX, FBN3, GTF2H5, POLE4, DPH5, IGSF3, EPSTI1, SMG8, CCNL2, GLRX3, DOCK7, YWHAE, LUC7L2, TRNP1, CSPG4, TGFBRAP1, DNAAF5, ARID1A,
YPEL3, ZC3H10, SLC30A9, DNAJB6, H2AC18, BORCS5, UBE2O, DERL2, PTTG1, PIAS1, CSDE1, SEPHS1, DLD, AFDN, GNG13, STN1, VEZF1, RMI2, MYB, COX18, TIPRL, DCPS, QRICH1, FANCL, GALE,
RARRES2, MDM2, USP17L12, CHUK, OR4N2, RSAD1, TMED10, BCCIP, FAAP100, USP17L5, MAPRE1, ANKRD11, XYLT2, GTF2H2, MRPL23, PALB2, XRCC1, SCAF4, NFATC2IP, VPS54, SLX1A, LIMS1, OGFOD1, SUZ12, DBNDD1,
SMARCC1, DTX2, ATP6V0D1, HCFC1R1, AHCYL1, MEN1, COP1, AAAS, ACLY, PRKAR1A, LSM10, ARMC5, QKI, SLC35C1, CCP110, SLC20A1, STRA13, UBALD1, SEPTIN9, ACD, RASA4B, UCHL5, TFAP4, UBE2Q1, RAD51B,
MGRN1, CSH2, ATXN7L3, ITGB3, INTS12, ZNF622, RAD1, RBM4, COQ5, MDC1, ASH1L, OR5L2, KMT2A, TAF4, EMC6, TYMS, ZNF511, VPS8, RPL22L1, COG5, DET1, ZNF22, LCE1E, H2BC15, GNPNAT1,
WDR48, SCAND1, MAPKAP1, FAIM, PIGB, DPPA2, OGDH, RABGEF1, ZFAT, GET4, SNRPB2, CD2BP2, TFPT, PLA2G4D, RELA, TNS3, GOLGA6L6, PABIR1, DPY30, REST, ZFP36L1, TRMT10C, RBSN, SET, PIGO,
FLYWCH2, DPH2, HNRNPA2B1, WWTR1
